Organism: Caenorhabditis elegans
Source: Gene Ontology annotations
Aspect: molecular function
Evidence codes: IBA biological aspect of ancestor; IEA electronic annotation; ISS sequence or structural similarity

Genes annotated directly (1):
- tra-3 (Calpain-5): enables, IEA; IBA; ISS PMID:8887539

Genes annotated directly: enables, IEA; IBA (8):
- clp-1 (Calpain clp-1)
- clp-10 (Calpain catalytic domain-containing protein)
- clp-3 (Calpain catalytic domain-containing protein)
- clp-4 (Calpain clp-4)
- clp-6 (Calpain catalytic domain-containing protein)
- clp-7 (Calpain catalytic domain-containing protein)
- clp-8 (Calpain catalytic domain-containing protein)
- clp-9 (Calpain catalytic domain-containing protein;RanBP2-type domain-containing protein)

Genes annotated directly: enables, IEA (5):
clpr-3, clpr-1, clp-2, clpr-2, clpr-4

GO term: calcium-dependent cysteine-type endopeptidase activity
Catalysis of the hydrolysis of nonterminal peptide bonds in a polypeptide chain by a mechanism using a cysteine residue at the enzyme active center, and requiring the presence of calcium.
Identifier: GO:0004198
Parent terms: is a cysteine-type endopeptidase activity
